# deoxyadenosine kinase activity

Organism: Mus musculus
Source: Gene Ontology annotations
Aspect: molecular function
Evidence codes: EXP inferred from experiment; IBA biological aspect of ancestor; IDA direct assay; IEA electronic annotation; IMP mutant phenotype; ISO sequence orthology

Catalysis of the reaction: 2'-deoxyadenosine + ATP = ADP + dAMP + 2 H+.

Genes annotated directly (4):
- Adk (adenosine kinase): enables, IMP (part of purine nucleotide salvage; has output 2'-deoxyadenosine 5'-monophosphate(2-)) PMID:2835956
- Dck (deoxycytidine kinase): enables, EXP PMID:7929097; IMP (part of purine nucleotide salvage; has output 2'-deoxyadenosine 5'-monophosphate(2-)) PMID:8748457; IEA; IBA; 1 more
- Dguok (deoxyguanosine kinase): enables, EXP PMID:10455141; IDA (has output 2'-deoxyadenosine 5'-monophosphate(2-)) PMID:10455141; IEA; IBA; 1 more
- Tk2 (thymidine kinase 2, mitochondrial): enables, IBA

Identifier: GO:0004136
Parent terms: is a deoxynucleoside kinase activity
